# congenital disorder of glycosylation Ig

Organism: Saccharomyces cerevisiae S288C
Source: Alliance of Genome Resources disease annotations
Evidence codes: IEA electronic annotation

A congenital disorder of glycosylation I that is characterized by facial dysmorphism (prominent forehead, large ears, thin upper lip), generalized hypotonia, feeding difficulties, moderate to severe developmental delay, progressive microcephaly, frequent upper respiratory tract infections due to impaired immunity with decreased immunoglobulin levels, and decreased coagulation factors and has material basis in homozygous or compound heterozygous mutation in the gene encoding dolichyl-P-mannose:Man-7-GlcNAc-2-PP-dolichyl-alpha-6-mannosyltransferase on chromosome 22q13.

Associated genes (1):
- ALG12 (dolichyl-P-Man:Man(7)GlcNAc(2)-PP-dolichol alpha-1,6-mannosyltransferase): implicated via orthology, IEA based on ALG12 (Hsa)

Identifier: DOID:0080559
Synonyms: ALG12-congenital disorder of glycosylation; ALG12-RELATED DISORDER; CDG1G; CDG Ig; CDGIg; congenital disorder of glycosylation 1g
Parent terms: is a congenital disorder of glycosylation type I; is a autosomal recessive disease
